GO term: corticospinal tract morphogenesis
Species: Homo sapiens
Database: Gene Ontology annotations
Description: Generation of a long process of a pyramidal cell, that carries efferent (outgoing) action potentials from the cell body in cerebral cortex layer V towards target cells in the gray matter of the spinal cord. This axonal process is a member of those that make up the corticospinal tract.
Identifier: GO:0021957
Synonyms: corticospinal tract axonogenesis; CST axonogenesis
Parent terms: is a central nervous system projection neuron axonogenesis
Child terms with annotated genes: corticospinal neuron axon guidance (2)
Aspect: biological process
Evidence codes: IEA electronic annotation; ISS sequence or structural similarity

Genes annotated directly (1):
- EPHA4 (EPH receptor A4): involved in, ISS; IEA

Further genes annotated to more specific terms (2):
SCN1B, SLIT2
